Organism: Homo sapiens
Source: DisGeNET, all sources
Class: Pathologic Function

Score 0.1 to 0.3 (50):
ASIC2 C1R SCARB2 LYST F2 F7 F10 F13A1 F13B FGA FGB FGG GBA1 GP1BA GP1BB GP9 HPS1 IFNG ITGA2B ITGB3 JAK2 MPL MYD88 NPM1 NUMA1
SERPINF2 PML PRF1 PRKAR1A RARA STAT3 STAT5B TERC TERT WAS WIPF1 ZBTB16 FCGR2C KIF23 ADAMTS2 PHGDH SBDS TET2 BCOR ELMO2 NABP1 TBL1XR1 FIP1L1 IRF2BP2 BLOC1S3

Disease: Gingival Hemorrhage
UMLS: C0017565
